retinitis pigmentosa 19
Danio rerio, Alliance of Genome Resources disease annotations

A retinitis pigmentosa that has material basis in mutation in the ABCA4 gene on chromosome 1p22.

Identifier: DOID:0110354
Synonyms: RP19
Parent terms: is a autosomal recessive disease; is a retinitis pigmentosa
Evidence codes: IEA electronic annotation

Associated genes (2):
- abca4a (ATP binding cassette subfamily A member 4a): implicated via orthology, IEA based on ABCA4 (Hsa), Abca4 (Mmu)
- abca4b (ATP binding cassette subfamily A member 4b): implicated via orthology, IEA based on ABCA4 (Hsa), Abca4 (Mmu)
